# conjugation with cellular fusion

Organism: Saccharomyces cerevisiae S288C
Source: Gene Ontology annotations
Aspect: biological process
Evidence codes: IBA biological aspect of ancestor; IDA direct assay; IEA electronic annotation; IEP expression pattern; IGI genetic interaction; IMP mutant phenotype

A conjugation process that results in the union of cellular and genetic information from compatible mating types. An example of this process is found in Saccharomyces cerevisiae.

Genes annotated directly (26):
- ASG7 (Asg7p): involved in, IEP PMID:10568744
- BAR1 (aspartyl protease BAR1): involved in, IDA PMID:6345506; IMP PMID:7050666
- BEM1 (phosphatidylinositol-3-phosphate-binding protein BEM1): involved in, IBA
- CCW12 (Ccw12p): involved in, IMP PMID:10322008; IMP PMID:21320323
- CDC42 (Rho family GTPase CDC42): involved in, IMP PMID:22323294
- CHS5 (Chs5p): involved in, IMP PMID:9111317; IBA
- CMP2 (calcineurin catalytic subunit A): involved in, IMP PMID:1651503; IEA
- CNA1 (calcineurin catalytic subunit A): involved in, IMP PMID:1651503; IEA
- CNB1 (calcineurin regulatory subunit B): involved in, IMP PMID:1321337
- CSI1 (Csi1p): involved in, IMP PMID:12446563
- CSN9 (Csn9p): involved in, IMP PMID:12446563
- FIG1 (Fig1p): involved in, IBA
- FPS1 (Fps1p): involved in, IMP PMID:9281576
- FUS2 (Fus2p): involved in, IMP PMID:22323294
- KEL2 (Kel2p): involved in, IMP PMID:9786949
- ROG3 (Rog3p): involved in, IGI with ROD1 PMID:24820415; IGI with LDB19 PMID:24820415; IMP PMID:24820415
- RRI1 (COP9 signalosome catalytic subunit RRI1): involved in, IMP PMID:12446563
- RRI2 (Rri2p): involved in, IGI with SST2 PMID:12446563
- RVS161 (amphiphysin-like protein RVS161): involved in, IMP PMID:11096097
- RXT2 (Rxt2p): involved in, IMP PMID:10628851
- SCW10 (putative family 17 glucosidase): involved in, IGI with SCW4 PMID:9748433; IEA
- SCW4 (putative family 17 glucosidase): involved in, IGI with SCW10 PMID:9748433; IEA
- SPT7 (SAGA histone acetyltransferase complex subunit SPT7): involved in, IMP PMID:7713415
- SST2 (GTPase-activating protein SST2): involved in, IMP PMID:2830483
- STE12 (homeodomain family transcription factor STE12): involved in, IDA PMID:3931921
- YJR084W (uncharacterized protein): involved in, IMP PMID:12446563

Further genes annotated to more specific terms (58):
- NIP100 (Nip100p)
- FIG2 (Fig2p)
- SPA2 (Spa2p)
- STE3 (Ste3p)
- PTC1 (type 2C protein phosphatase PTC1)
- SPO14 (phospholipase D)
- MPS3 (Mps3p)
- HUB1 (ubiquitin-like protein HUB1)
- PRM1 (pheromone-regulated protein PRM1)
- RGA1 (GTPase-activating protein RGA1)
- CIK1 (Cik1p)
- PTP3 (tyrosine protein phosphatase PTP3)
- FYV5 (Fyv5p)
- GET3 (guanine nucleotide exchange factor GET3)
- KAR5 (Kar5p)
- MSG5 (tyrosine/serine/threonine protein phosphatase MSG5)
- MDY2 (Mdy2p)
- PRM2 (pheromone-regulated protein PRM2)
- STE7 (mitogen-activated protein kinase kinase STE7)
- KAR1 (Kar1p)
- STE5 (Ste5p)
- OSH3 (oxysterol-binding protein related protein OSH3)
- BIK1 (Bik1p)
- KSS1 (mitogen-activated serine/threonine-protein kinase KSS1)
- FUS3 (mitogen-activated serine/threonine-protein kinase FUS3)
- CMD1 (calmodulin)
- LRG1 (GTPase-activating protein LRG1)
- KAR4 (Kar4p)
- AXL1 (Axl1p)
- CDC24 (Rho family guanine nucleotide exchange factor CDC24)
- HBT1 (Hbt1p)
- KAR3 (Kar3p)
- SCP160 (Scp160p)
- MF(ALPHA)2 (Mf(Alpha)2p)
- AFR1 (Afr1p)
- MF(ALPHA)1 (Mf(Alpha)1p)
- MFA2 (mating pheromone a)
- PEA2 (Pea2p)
- PTP2 (tyrosine protein phosphatase PTP2)
- ADF1 (Adf1p)
- KEL1 (Kel1p)
- PRM3 (pheromone-regulated protein PRM3)
- RSR1 (Ras family GTPase RSR1)
- MDG1 (Mdg1p)
- SAG1 (Sag1p)
- AGA1 (Aga1p)
- FUS1 (Fus1p)
- SPC110 (Spc110p)
- STE50 (Ste50p)
- STE18 (Ste18p)
- GPA1 (guanine nucleotide-binding protein subunit alpha)
- STE11 (mitogen-activated protein kinase kinase kinase STE11)
- BUD3 (Bud3p)
- KAR2 (Hsp70 family ATPase KAR2)
- JEM1 (Jem1p)
- STE2 (alpha-factor pheromone receptor STE2)
- AGA2 (Aga2p)
- MFA1 (mating pheromone a)

Identifier: GO:0000747
Parent terms: is a sexual reproduction
Child terms with annotated genes: karyogamy involved in conjugation with cellular fusion (15); nuclear migration involved in conjugation with cellular fusion (6); agglutination involved in conjugation with cellular fusion (4); cell morphogenesis involved in conjugation with cellular fusion (10); cytogamy (12); pheromone response MAPK cascade (24)
